Pathway: Arginine: Glycine Amidinotransferase Deficiency (AGAT Deficiency)
Species: Homo sapiens
Database: PathWhiz, Enrichment Map gene sets
Identifier: PW000084

Genes (20):
ALDH4A1, ARG1, ASL, ASS1, CKB, CPS1, DAO, EPRS1, GAMT, GATM, GLUD1, GOT1, NOS1, OAT, OTC, P4HA3, PRODH, PYCR2, RARS2, SLC25A15
